Organism: Aspergillus nidulans FGSC A4
Source: Gene Ontology annotations
Aspect: molecular function
Evidence codes: IBA biological aspect of ancestor; IEA electronic annotation

Genes annotated directly (1):
- ANIA_01357: enables, IBA; IEA

GO term: choline-phosphate cytidylyltransferase activity
Catalysis of the reaction: CTP + choline phosphate = diphosphate + CDP-choline.
Identifier: GO:0004105
Synonyms: CTP:choline-phosphate cytidylyltransferase activity
Parent terms: is a cytidylyltransferase activity
